Organism: Drosophila melanogaster
Source: Alliance of Genome Resources disease annotations
Evidence codes: IEA electronic annotation

Associated genes (1):
- CycD (Cyclin D): marker via orthology, IEA based on CCND1 (Hsa)

Disease: pancreatic solid pseudopapillary carcinoma
A pancreatic carcinoma that is characterized by its papillary architecture.
Identifier: DOID:6827
Parent terms: is a pancreatic carcinoma
